Organism: Homo sapiens
Source: Gene Ontology annotations
Aspect: molecular function
Evidence codes: EXP inferred from experiment; IBA biological aspect of ancestor; IDA direct assay; IEA electronic annotation; TAS traceable author statement

Genes annotated directly (2):
- CHST7 (carbohydrate sulfotransferase 7): enables, IDA PMID:10781596; IDA (part of chondroitin sulfate proteoglycan biosynthetic process) PMID:10781596; TAS; IEA; 1 more
- CHST3 (carbohydrate sulfotransferase 3): enables, IDA PMID:15215498; EXP PMID:9714738; IDA PMID:9883891; TAS; 2 more

GO term: chondroitin 6-sulfotransferase activity
Catalysis of the reaction: 3'-phosphoadenosine 5'-phosphosulfate + chondroitin = adenosine 3',5'-bisphosphate + chondroitin 6'-sulfate.
Identifier: GO:0008459
Synonyms: chondroitin 6-sulphotransferase activity
Parent terms: is a chondroitin sulfotransferase activity
